# developmental and epileptic encephalopathy 88

Organism: Caenorhabditis elegans
Source: Alliance of Genome Resources disease annotations
Evidence codes: IEA electronic annotation

A developmental and epileptic encephalopathy that has material basis in homozygous or compound heterozygous mutation in the MDH1 gene on chromosome 2p15.

Associated genes (1):
- mdh-1 (Malate dehydrogenase, cytoplasmic): implicated via orthology, IEA based on MDH1 (Hsa)

Identifier: DOID:0112222
Synonyms: DEE88; early infantile epileptic encephalopathy 88; EIEE88
Parent terms: is a early infantile epileptic encephalopathy; is a autosomal recessive disease; is a developmental and epileptic encephalopathy
